microRNA set: RNA polymerase II general transcription initiation factor binding
Species: Homo sapiens
Database: miEAA, miRPathDB GO Molecular function mature

microRNAs (7):
hsa-let-7f-2-3p hsa-miR-1233-5p hsa-miR-19a-3p hsa-miR-19b-3p hsa-miR-4531 hsa-miR-550b-2-5p hsa-miR-6778-5p
